# regulation of carbohydrate metabolic process

Organism: Candida tropicalis MYA-3404
Source: Gene Ontology annotations
Aspect: biological process
Evidence codes: IEA electronic annotation

Any process that modulates the frequency, rate or extent of the chemical reactions and pathways involving carbohydrates.

Genes annotated directly: acts upstream of or within, IEA (6):
ADR1, BMH1, HAP5, KIS1, KIS2, SNF1

Further genes annotated to more specific terms (7):
GAL4 CTRG_03210 TYE7 PDE2 GCR3 MKC1 ARV1

Identifier: GO:0006109
Synonyms: regulation of carbohydrate metabolism
Parent terms: is a regulation of primary metabolic process
Regulates: regulates carbohydrate metabolic process
Child terms with annotated genes: regulation of glucose metabolic process (1); regulation of polysaccharide metabolic process (3); regulation of carbohydrate biosynthetic process (3); regulation of carbohydrate catabolic process (3); positive regulation of carbohydrate metabolic process (3)
